NAT6
Homo sapiens, Harmonizome dataset Pathway Commons Protein-Protein Interactions

N-acetyltransferase 6 (GCN5-related). This gene encodes a member of the N-acetyltransferase family. N-acetyltransferases modify proteins by transferring acetyl groups from acetyl CoA to the N-termini of protein substrates. The encoded protein is a cytoplasmic N-acetyltransferase with a substrate specificity for proteins with an N-terminal methionine. This gene is located in the tumor suppressor gene region on chromosome 3p21.3 and the encoded protein may play a role in cancer. Alternatively spliced transcript variants encoding multiple isoforms have been observed. This gene overlaps and is on the same strand as hyaluronoglucosaminidase 3, and some transcripts of each gene share a portion of the first exon. [provided by RefSeq, Jan 2011] (NCBI Entrez Gene Database, 24142)

Link: http://www.ncbi.nlm.nih.gov/gene/24142
Set type: interacting protein
Association: protein-protein associations from low-throughput or high-throughput protein-protein interaction data
Measurement: association by data aggregation

Genes (2):
- APP (amyloid beta precursor protein)
- EMG1 (EMG1 N1-specific pseudouridine methyltransferase)
